# abnormal lung development

Organism: Mus musculus (genes given as human orthologs)
Source: Harmonizome dataset MPO Gene-Phenotype Associations
Set type: phenotype
Association: gene-phenotype associations from phenotyping studies of knockout mice
Measurement: association by various assays depending on phenotype

anomaly in the process of formation of the paired lobed visceral organs of respiration in the pulmonary cavity of the thorax where aeration of the blood normally occurs (Mammalian Phenotype Ontology, MP_0001176)

Genes (117):
ABCA3, ADAM17, ADRA2B, ASCL1, BAG6, BCLAF1, BMPER, CBS, CBY1, CCN2, CEBPA, CELSR1, CITED2, CREB1, CRH, CUX1, CYLD, CYP1A2, DHCR7, DPH1, EGFR, ELN, EP300, EPAS1, ERRFI1,
FAM20B, FBLN1, FBN1, FEN1, FGF10, FGF18, FGF9, FGFR2, FGFR3, FOXF1, FOXM1, FOXP2, FRAS1, FSTL1, GAK, GATA4, GIT1, GLI2, HAT1, HBEGF, HIF3A, HIKESHI, HOPX, HOXA5, HSD11B1,
IFT88, IGF2R, ITGA3, ITGA8, JMJD6, LAMC1, LFNG, LMNB1, LOX, LYST, MAN1A2, MAPK6, MAPK8IP3, MMP14, MMP2, MYCN, MYOG, NABP2, NEUROD1, NFIB, NKX2-1, NOG, NPAS3, NR3C1, NUBP1,
PDGFA, PDGFRA, PECAM1, PKD2, PKDCC, PTGES3, PTHLH, PTK2, PTK7, PYGO2, RARB, RASSF9, RC3H1, RC3H2, RDH10, RET, ROBO1, SAFB, SAV1, SELENON, SHH, SLC23A2, STK11, STK36, STK40,
SULF2, TAB1, TCF21, TGFB3, TIMP3, TMEM38B, TMTC3, TRIP11, VANGL2, VEGFA, WNT2, WNT5A, WNT7B, WT1, WWTR1, ZFPM2, ZNF148

Link: http://www.informatics.jax.org/searches/Phat.cgi?id=MP:0001176
